NOBOX (NOBOX oogenesis homeobox)
Homo sapiens, ChEA3, Enrichr query co-occurrence library

Content: the 300 genes that most often appear with the factor in gene lists submitted for enrichment analysis

Co-occurring genes (296):
TINAGL1, FOXA1, FOS, LHX8, NR5A1, CXCL10, AURKB, BHLHE40, CPA4, DLEC1, EGR1, PRDM1, DMTF1, MAFB, RGS18, PLPPR3, ALX4, GBX2, LEF1, MYB, MELTF, ESR1, CADPS2, RUNX1, NCOA3,
SOX2, GATA3, NR4A2, HNF1A, SOX5, MMP25, FOXI1, KCNJ2, PAX6, ANKRD1, EGR2, FOXA2, KLF4, TEAD1, FOXQ1, CDH19, PHOX2B, FOXF2, CELSR1, NFATC2, MECOM, CEBPA, CEBPD, SOX17, FOXD3,
HNF4A, LPAR1, TRPM2, DMRT1, PKHD1, PDHX, PITRM1, EN2, EPHA3, POU5F1, LHX3, NR4A1, NPPC, GFI1, SOX9, CPAMD8, HNF1B, FOXD1, HESX1, PRRX2, HECA, ADH7, HAO2, CDX2, ZFHX3,
PTPRR, MYF6, C1QTNF3, NR3C1, PPARG, BCL6, POU1F1, PTP4A3, CYP21A2, EBF1, IRF4, IRF8, MMP13, C1QTNF1, SNAI2, POU2F2, MSC, KCNMB3, VSIG2, PAX5, FOXC1, PDPK1, SFRP2, MAF, EOMES,
FOXO3, HEY2, LGALS3, EFNA5, HHAT, FMO4, ATF3, SLC6A2, DDR2, EN1, OTX1, LRIG1, POU3F2, IGFBP3, KLF5, MBL2, LMX1B, FOXO1, LOXL2, GCM1, ROS1, ESR2, KHSRP, ISL1, COL11A1,
TAC1, ANK3, ABCA1, MOCOS, CXXC1, FZD9, ONECUT1, ZIC1, LMX1A, CHD6, SLC7A11, PITX2, RORA, TENM2, LGALSL, NR5A2, CIDEC, FOXC2, DUSP6, MYC, CDX1, TPK1, CDH8, CD200R1, PCDHB16,
MYF5, PXDN, ZBTB16, NR2F1, CXCR4, PRRX1, INSM1, DKK2, NFIA, GATA2, ASIC2, NLRP5, LGALS12, ETV1, BARX1, NFIL3, HTR1F, PLIN4, PAX3, DLX1, CUX2, BST1, REL, HDAC9, SOAT2,
PBX1, HOOK2, HOXA5, FGFR1, GADD45G, BTF3P11, DHX15, STAT4, SPI1, FOXA3, TRPC6, GATA1, DDIT4, DLX3, PGF, SCEL, TLR5, DLX2, MMP16, SLC34A2, MET, IRF1, MEF2C, SMARCA2, SPIC,
CACNA1S, LRP2, OSER1, SOX11, HAPLN1, KRT18, SEMA6A, RORB, CCN2, KCNH1, LIN28A, CACNA1A, NPTX2, MITF, PON1, LEP, FOSB, MEOX2, DNPEP, ERBB4, GLI2, LHX2, HOXD10, PSMA7, GABRR1,
DHX8, CCL2, KRT8, FGF1, WNT4, CXCL13, MYOM2, TBX2, NGEF, CAVIN2, TBR1, MRTFA, HMX1, MEST, NR2E3, FOXB1, AKR1B1, IL7R, HAS2, LHX9, CD2, STEAP4, HS3ST1, TEAD4, PRR15,
CCK, COBL, GATA4, NFE2, FBXO15, EMX2, RARA, KRT5, SEMA3E, S100G, NANOG, SGK1, FOXG1, KLF6, TCF7L2, DMRT2, KLF12, GBE1, EPHA2, SULF2, SEMA3A, ARRDC4, PGR, INHBA, MYBL1,
RGS2, P2RY1, TENT5C, DHRS3, PTN, FOXM1, AOC1, MEIS1, AGR2, SOX7, ALDH1A3, SERPINE1, STAT3, PROX1, BDNF, ELAVL2, TEK, LRCH4, HSD17B2, XIRP1, GSC
